# GOCC_SPERM_PRINCIPAL_PIECE

Organism: Homo sapiens
Source: MSigDB 2026.2.Hs, GO cellular component

sperm principal piece

Members (70):
CATSPERZ, PACRG, TUBB8, CCDC42, SCNN1A, CATSPERT, EFCAB9, CABYR, PFKM, FSCB, PMFBP1, DNAH17, ATP2B4, NME8, DNAJB13, IFT27, CFAP119, ODAD1, PGAM4, CABS1, FSIP2, TEKT3, TUBB, CATSPERQ, AK7,
ADAM32, CATSPER1, CCDC34, SPA17, CATSPERB, TUBB2B, CCR6, AKAP4, CFAP45, TUBB4A, WDR19, CETN1, ENKUR, CATSPER3, CATSPERH, CETN2, DNAH8, CATSPER4, TUBB1, CATSPERE, TSGA10, CFAP58, DRC8, KIF2A, SLC9B2,
SLC22A14, DNALI1, TUBB2A, IFT172, SPMIP6, TTC29, IFT81, UNC119B, TEKT4, CATSPER2, AKAP3, DNAH10, DRC4, TUBB3, SLC9B1, SPAG6, CATSPERG, ODF2, CATSPERD, TEKT2

Exact source: GO:0097228
